Organism: Pseudomonas aeruginosa PAO1
Source: Gene Ontology annotations
Aspect: molecular function
Evidence codes: IBA biological aspect of ancestor; IEA electronic annotation

Genes annotated directly (2):
- PA4423 (hypothetical protein): enables, IBA
- glnK (nitrogen regulatory protein P-II 2): enables, IEA; IBA

Further genes annotated to more specific terms (20):
ureG, ilvH, exoT, bphP, ureF, PA3668, PA1396, minC, PA1772, grpE, eco, PA2613, exoS, PA4489, ssb, ureD, icp, PA4530, aprI, ptsN

GO term: enzyme regulator activity
A molecular function regulator that modulates a catalytic activity.
Identifier: GO:0030234
Synonyms: catalytic regulator activity; enzyme modulator
Parent terms: is a molecular function regulator activity
Child terms with annotated genes: enzyme inhibitor activity (7); enzyme activator activity (11); kinase regulator activity (3); nucleoside-triphosphatase regulator activity (3); peptidase regulator activity (4); DNA topoisomerase type II (double strand cut, ATP-hydrolyzing) regulator activity (1); acetolactate synthase regulator activity (1)
